Transcription factor: ZNF510 (zinc finger protein 510)
Species: Homo sapiens
Database: ChEA3 tissue library, lung
Content: genes co-expressed with the factor in samples of this tissue

Co-expressed genes (300):
CHD8, FUBP1, NSD1, RIF1, MATR3, MED13, SMARCAD1, BCLAF1, RBM12B, TPR, MTX3, ERCC6L2, RBAK, ZBTB6, SETD2, ECPAS, CEP350, ZZZ3, ICE1, TOP2B, LTN1, BDP1, DHX9, RANBP2, ZNF782,
ZKSCAN8, SP3, ZC3H11A, MGA, ZNF354C, MIER3, ANKRD17, APC, ZBED6, PRR14L, PDS5A, BAZ1B, USP24, RLIM, TASOR2, RBM12, SETX, ZFP62, BTAF1, ATG2B, TRIP12, MIB1, ZMYM4, PHF3, TP53BP1,
ZNF678, SMAD5, RBM27, CNOT1, XPO4, BIRC6, UBR5, RC3H2, CRYBG3, RNF169, U2SURP, SLF2, USP34, SP1, EIF4B, RFX7, ELP1, RB1CC1, TTC3, GTF2I, CEP97, TASOR, ETAA1, DMXL1, NF1,
TRAPPC11, BLTP1, CAMSAP2, UBE3A, UBR3, PIKFYVE, DNAJC13, PANK3, ERBIN, CHD6, TNKS, SMC5, MDN1, SCAF8, RALGAPB, CHD9, XPO1, ASH1L, DDX6, BPTF, ALMS1, UHMK1, APPBP2, DOP1A, SF3B1,
HUWE1, CLOCK, NCBP1, FEM1B, ZNF507, FRYL, ZNF286A, AHCTF1, ZNF112, ZNF84, USP9X, BRWD1, ZNF189, GTF3C4, FAT1, PPP4R2, WDFY3, SRSF1, ZNF248, NUFIP2, ARFGEF1, ZBTB39, DICER1, ARFGEF2, AFF4,
PCNX1, CAMSAP1, CLTC, RABEP1, ATRX, AKAP11, ZBTB33, PCM1, HEATR1, MTR, RAB3GAP2, ZNF776, PTAR1, FAM169A, ZMYM2, ASPM, DIDO1, CBX5, NUP133, HECTD1, VPS13A, PTPDC1, SOCS4, SMC4, RBM26,
PHB1P6, DHX40, ARHGAP12, BIVM-ERCC5, DST, POLR2B, ZNF236, CFAP97, ZNF460, DYNC2H1, TLK2, ZBTB41, INTS2, KIAA0753, TCERG1, EDEM3, SPIN1, MYCBP2, ZNF436, GOPC, ALS2, FAN1, NR2C2, DHX15, TOPBP1,
PBRM1, TCF20, ANKIB1, RIC1, EPC2, CENPF, RFC1, YTHDC2, CCNJ, DYRK1A, ATM, SKIC3, ZNF197, CEP290, TSC1, PSMD10P1, CPLANE1, TCF12, G3BP1, ZNF417, NUP50, ARHGAP5, INVS, RANBP6, CDK13,
HNRNPR, BOD1L1, SMG1, MYSM1, SMARCA5, WRN, POGK, PRDX3P4, KMT2A, ADGRA3, UBR1, VCPIP1, ZNF644, ZNF407, NAA15, CLDN20, BLTP2, HNRNPU, PIK3C2A, LIN9, VIRMA, SACS, TRA2B, UBE4A, RPRD1A,
CEP170, ASXL2, ZFYVE16, MSH3, PHIP, NCOA2, NUP153, TUT4, HELZ, MKLN1, RABGAP1, ZMYM1, ZNF300, SMAD4, ZNF254, ZNF740, ANKRD50, LIG3, OGT, MED23, HSPD1P11, CAPRIN1, KIAA1143, GOLGA4, SF3B3,
MED13L, GOLGB1, LATS1, FANCM, LNPEP, ZNF451, GPSM2, ZNF609, TMPO, STRN, SOS1, KNTC1, LRBA, MAML1, CCNT2, MED14, ZHX1, MTOR, ELK4, TRIP11, AC090286.2, FNIP1, MTNAP1, TOMM70, HECTD2,
FANCC, BRWD3, MFAP3, CEP192, TNPO1, ANAPC1, UBA6, SPAG9, PAXBP1, PPP4R3A, ZNF532, POLA1, KIDINS220, STAG1, NUP205, SENP6, PLEKHA8, MON2, USP32, TAOK1, SUCO, CCDC14, DYNC1H1, TCAF1, MPDZ
